meiotic spindle organization
Drosophila melanogaster, Gene Ontology annotations

A process that is carried out at the cellular level which results in the assembly, arrangement of constituent parts, or disassembly of the microtubule spindle during a meiotic cell cycle.

Identifier: GO:0000212
Synonyms: meiotic spindle organisation; spindle organization during meiosis
Parent terms: is a spindle organization; is a meiotic cell cycle process
Child terms with annotated genes: meiotic spindle assembly (25)
Aspect: biological process
Evidence codes: IBA biological aspect of ancestor; IGI genetic interaction; IMP mutant phenotype

Genes annotated directly (21):
- Axs (Abnormal X segregation): involved in, IMP PMID:12646877
- bond (james bond): involved in, IMP PMID:18804373
- brun (brunelleschi): involved in, IMP PMID:15004238
- CG10793 (uncharacterized protein): involved in, IBA
- Exo84 (Exocyst 84): involved in, IMP PMID:15004238
- fwd (four wheel drive): involved in, IMP PMID:15004238
- fws (four way stop): involved in, IMP PMID:15004238
- gammaTub23C (gamma-Tubulin at 23C): involved in, IBA
- gammaTub37C (gamma-Tubulin at 37C): involved in, IBA
- ghi (ghiberti): involved in, IMP PMID:15004238
- Grip91 (Gamma-tubulin ring protein 91): involved in, IMP PMID:12571290
- hts (hu li tai shao): involved in, IMP PMID:15993631
- Klp10A (Kinesin-like protein at 10A): involved in, IMP PMID:22865737
- mei-38 (meiotic 38): involved in, IMP PMID:18757915
- ncd (non-claret disjunctional): involved in, IMP PMID:9044053
- pelo (pelota): involved in, IMP PMID:7588080
- Ran (Ran): involved in, IMP PMID:22100918
- Sec8 (Secretory 8): involved in, IMP PMID:15004238
- Spc25 (Spc25): involved in, IMP PMID:17333235
- sub (subito): involved in, IGI with ncd PMID:11973304; IMP PMID:11973304
- vib (vibrator): involved in, IMP PMID:15004238

Further genes annotated to more specific terms (21):
Cks30A Grip128 Grip71 Grip75 Incenp Klp67A larp mgr mts mud nod polo Pp2A-29B sau SRPK Synd tws wac wdb wisp wrd
